Organism: Caenorhabditis elegans
Source: Gene Ontology annotations
Aspect: biological process
Evidence codes: IMP mutant phenotype

Genes annotated directly (2):
- cyk-7 (Cytokinesis defective protein 7): involved in, IMP (occurs in germ cell) PMID:21529718
- osgn-1 (FAD/NAD(P)-binding domain-containing protein;Oxidative stress induced growth inhibitor homolog osgn-1;Pyr_redox_2 domain-containing protein): involved in, IMP (occurs in germline precursor cell) PMID:38442170

GO term: intercellular bridge organization
A process that is carried out at the cellular level which results in the assembly, arrangement of constituent parts, or disassembly of the intracellular bridge. An intracellular bridge is a direct link between the cytoplasms of sister cells that allows cells to communicate with one another.
Identifier: GO:0043063
Synonyms: intercellular bridge organisation
Parent terms: is a extracellular structure organization
